arginyl-tRNA aminoacylation
Candidozyma auris, Gene Ontology annotations

The process of coupling arginine to arginyl-tRNA, catalyzed by arginyl-tRNA synthetase. The arginyl-tRNA synthetase is a class-I synthetase. The activated amino acid is transferred to the 2'-OH group of an alanine accetping tRNA. The 2'-O-aminoacyl-tRNA will ultimately migrate to the 3' position via transesterification.

Identifier: GO:0006420
Parent terms: is a tRNA aminoacylation for protein translation
Aspect: biological process
Evidence codes: IEA electronic annotation

Genes annotated directly (1):
- CJI97_001069: acts upstream of or within, IEA
